Organism: Mus musculus
Source: MSigDB 2026.2.Mm, Mammalian Phenotype Ontology

Members (45):
1700030J22Rik, Cfap107, Anp32b, Zmynd12, Jakmip2, Gpn1, Sbspon, Cdh20, Slain2, Skor1, Pik3c2a, Gmeb2, Cpa5, Timm17b, Cd209b, Znhit2, Ctso, Tram1, Ndufa1, Pdcd6ip, Fbrs, Myo1g, Syngr2, Irgq, Smagp,
Fbxo42, Krtcap2, Actl6a, Naa10, Or1e1c, Fzd8, Nup62cl, Scrn1, Ssh2, Ptpn18, Zfp551, Ctu1, Cog8, Acmsd, Thap12, Igfbp6, Zfp513, Mrpl39, Gcn1, Fbxo48

Set: MP_DECREASED_CIRCULATING_BILIRUBIN_LEVEL
reduced concentration in the blood of the bile pigment bilirubin, normally found in the liver and in red blood cells
Exact source: MP:0005635
